caveolin-mediated endocytosis
Homo sapiens, Gene Ontology annotations

An endocytosis process that begins when material is taken up into plasma membrane caveolae, which then pinch off to form endocytic caveolar carriers.

Identifier: GO:0072584
Synonyms: caveolae-dependent endocytosis; caveolae-mediated endocytosis; caveolin-dependent endocytosis
Parent terms: is a endocytosis; is a vesicle-mediated transport
Aspect: biological process
Evidence codes: IDA direct assay; IEA electronic annotation; IMP mutant phenotype; ISS sequence or structural similarity; TAS traceable author statement

Genes annotated directly (5):
- CAV1 (caveolin 1): involved in, IDA PMID:19931615
- MAPK1 (mitogen-activated protein kinase 1): involved in, TAS PMID:19565474; IEA
- PACSIN2 (protein kinase C and casein kinase substrate in neurons 2): involved in, IMP PMID:21610094
- MLC1 (modulator of VRAC current 1): involved in, ISS; IEA
- MAPK3 (mitogen-activated protein kinase 3): involved in, TAS PMID:19565474; IEA
